Membrane Repolarization During Action Potential (GO:0086011)
Homo sapiens, Enrichr library GO Biological Process 2026

Set type: genes annotated to a Gene Ontology biological process
Resource: http://www.geneontology.org/

Genes (16):
ATP1A1 ATP1B1 KCNA1 KCND3 KCNE1 KCNE2 KCNE3 KCNE4 KCNE5 KCNH2 KCNH6 KCNIP2 KCNJ2 KCNK16 KCNQ1 YWHAE
